Organism: Xenopus tropicalis
Source: Alliance of Genome Resources disease annotations
Evidence codes: IEA electronic annotation

Associated genes (1):
- kank2 (KN motif and ankyrin repeat domains 2): implicated via orthology, IEA based on KANK2 (Hsa)

Disease: palmoplantar keratoderma and woolly hair
A nonepidermolytic palmoplantar keratoderma characterized by striate palmoplantar keratoderma, sparse and woolly hair, leukonychia, and the absence of cardiomyopathy symptoms or findings on echocardiography and electrocardiogram that has material basis in homozygous mutation in the KANK2 gene on chromosome 19p13.2.
Identifier: DOID:0070554
Synonyms: keratoderma with woolly hair type IV; PPKWH; SFWHS; Skin Fragility-Woolly Hair Syndrome; woolly hair-palmoplantar keratoderma syndrome type 4
Parent terms: is a nonepidermolytic palmoplantar keratoderma; is a autosomal recessive disease; is a familial woolly hair syndrome
